Organism: Homo sapiens
Source: miEAA, miRTarBase mature

microRNAs (1):
- hsa-miR-335-5p

microRNA set: TEX33
